Organism: Candida parapsilosis CDC317
Source: Gene Ontology annotations
Aspect: cellular component
Evidence codes: IEA electronic annotation

Genes annotated directly: located in, IEA (6):
APL4, CPAR2_400220, CPAR2_203120, CPAR2_400430, SSO2, CPAR2_400550

Further genes annotated to more specific terms (7):
- APE2 (metallo-aminopeptidase)
- CPAR2_212950 (uncharacterized protein)
- CPAR2_503830 (uncharacterized protein)
- LKH1 (bifunctional aminopeptidase/epoxide hydrolase)
- PEP1 (type I sorting receptor)
- PEP12 (SNAP receptor)
- TEP1 (putative phosphatidylinositol-3,4,5-trisphosphate 3-phosphatase)

GO term: endosome
A vacuole to which materials ingested by endocytosis are delivered.
Identifier: GO:0005768
Parent terms: is a cytoplasmic vesicle; part of endomembrane system
Child terms with annotated genes: late endosome (6); endosome membrane (2)
